GO term: DNA topoisomerase IV complex
Species: Pseudomonas aeruginosa PAO1
Database: Gene Ontology annotations
Description: A heterodimeric enzyme, which in most bacterial species is composed of two subunits, ParC and ParE. Functions in chromosome segregation and can relax supercoiled DNA.
Identifier: GO:0009340
Parent terms: is a DNA topoisomerase type II (double strand cut, ATP-hydrolyzing) complex
Aspect: cellular component
Evidence codes: IDA direct assay

Genes annotated directly (2):
- parC (DNA topoisomerase IV subunit A): part of, IDA PMID:10049263
- parE (DNA topoisomerase IV subunit B): part of, IDA PMID:10049263
